Organism: Arabidopsis thaliana
Source: AGRIS AtRegNet (part 3 of 3)

DAP-seq targets, PMID 27203113, continued:
AT2G06875, TUB1, AT1G09500, ATLP-1, FAD3, AT2G43871, TPPC, ATSDI1, AGL8, AT1G30814, AT2G02870, ckl12, XYL1, AT4G14230, FRA3, AT2G30630, ATMDAR2, AT1G50750, AT4G15955, AT2G20440, AT1G03730, AT1G71690, NPC3, AT1G51720, AT4G15740,
AT1G48095, AZG2, PBE1, AT5G25420, ARA12, AT3G19680, EXPA16, AT4G33110, DOF1, AT1G73875, AT3G49720, TBL10, AT2G41960, TCL2, CYP94B1, CRCK2, CDG1, GAE5, AT4G29930, AT3G22730, YDA, PARP1, AT2G06280, E2F3, NQR,
AT3G15530, HSFB3, FMO GS-OX4, AT5G09700, AT2G46150, AT3G17070, GRF4, AT5G61710, AT4G38560, PMI2, AT4G27900, AT5G59330, NF-YA2, AT4G27220, AT1G27170, ARI15, AGC1.5, AT3G29175, CYCT1;3, NHX2, TADA, DEG16, TAF4B, AT1G76140, MYBL2,
AT3G53990, CP31B, AT1G14330, NRPB8B, RGF3, TAF11b, KCS8, AT5G43040, GPAT3, AP4.3A, CRF6, AT5G50220, RAP2.1, AT3G07260, AT4G09130, AT3G17450, AT4G38650, NHX6, AT1G72760, AT5G19090, AGL41, AT1G78990, AT3G06530, MYB56, ABCG12,
AT5G52070, MYC2, ADF2, AT1G43895, AGD6, AT5G14280, AT4G38810, AT2G24693, AT5G46260, AT5G13548, AT3G15070, PPC2, AT1G76580, AT5G66010, AT1G07650, NDA2, AT3G22470, HA3, HVA22J, AT3G23860, MYC3, AT1G27750, AT4G35130, AT5G04860, AT1G04030,
AT1G03350, AT1G26710, UGT72E2, AT3G30580, AT1G79120, CSLB03, IQD25, CYCA1;1, sks5, EXL6, AT3G32475, AT5G44255, EXO70H7, AT1G79010, MIR417, AGL6, AT5G28690, AT2G05830, PUT1, AT3G57980, NAC2, PP2A-2, AT2G03280, AT1G21580, AT2G06562,
AT1G52630, AT4G30570, AT1G62270, GL2, AT5G45605, MYR1, AT5G35344, AT5G48140, GONST1, EMB2744, MIR860, BAP1, AT3G23460, PCNA1, AT4G25310, ABCC10, IPT6, AT2G41360, AGP10, SUS6, AT3G27327, AT3G12730, AT1G01450, 5PTASE11, AT4G01400,
ARF1, CYCB2;1, DELTA-TIP, IMS2, AT5G48370, AT4G36790, CIPK5, AT1G24310, AT3G19615, AT5G59000, GH3.17, AT4G34750, TOPP9, NCED9, AT2G14690, AT1G73810, AT5G08300, AT5G03120, AT5G22470, AT5G36000, AT5G62330, AT3G29240, PUT2, AT5G19680, AT5G20700,
AT4G38780, SIGF, AT4G17580, AT5G19050, ABCB18, AT4G03010, AT3G62960, AT1G42450, NF-YB4, UTR2, AT5G41560, GNC, AT3G44380, CYP710A1, AT3G07310, AT1G34030, IIL1, AT3G53140, AT4G03580, alpha-ADR, AT5G53620, GATA12, AT5G35740, AT5G14140, AT5G27170,
AT1G52360, AT1G62760, SHW1, AT1G30925, PTF1, AT3G57700, MIR167b, SYP131, ABCB13, AT1G53980, AT3G15960, AT4G27875, AT3G42770, AT2G32885, CYCJ18, AT5G62770, EXO70F1, AT5G24170, AT5G65650, SCAR4, TRY, AT2G20710, AT5G24593, AT4G08110, AT1G19290,
AT2G38390, AT2G03920, GRP14, AT2G03910, AT1G72270, POP4, AT3G18530, WRKY57, AT3G62725, AT5G45469, AT3G49340, PAF2, ARAC1, PIR121, UBC16, Fes1A, AT1G44382, AT1G07280, AT3G28412, AT3G15935, AT3G56030, KNAT6, AT1G69580, AT5G29029, RWP1,
cPT5, AT4G29580, AT4G12490, AT5G60250, FLK, GSTL3, AT1G71970, PCL1, ASP4, AT4G23840, BGAL8, AT4G21903, GER2, NIA2, AT1G32810, ZIP8, AT4G22980, AT3G47150, AT1G33660, AT2G05025, AT2G35450, AT4G16270, AT3G15160, CHR11, FRO8,
G2484-1, AT3G02160, AT4G35940, AT4G29270, AT4G30650, LDA, AT5G53800, AT3G58450, AT1G27480, AT4G25740, ALB3, AT3G52050, LAC5, AT1G51810, ABCI15, EIN2, NADP-ME2, AT5G01300, TAF15b, AT1G50040, MIR156e, AT3G62280, AT3G06130, ASHH1, AT4G02655,
AT5G48770, AT4G38640, WES1, RALFL28, AT2G40460, AT4G27450, AT1G55410, AT1G54610, DRT100, AT1G47980, AT2G20950, AT2G39650, PUM12, TGG2, SULTR3;2, HD1, AT1G26320, AT2G12770, AT2G30430, TIL2, PAI3, AT1G67680, AT3G19390, AT1G24530, AT1G23890,
AT3G07450, AT2G43480, AT5G27970, AT1G22570, AT1G12667, AT3G46382, TOC75-IV, TET10, TCP14, AT1G43245, AT1G77093, AT5G04390, AT3G24670, AT1G04778, RL3, AT5G25290, AT1G04540, ASY1, NRAMP3, DWF5, AT3G18800, AT3G27050, LBD37, AT2G34140, ATH9,
AT1G72130, AT5G03435, AT4G24840, AT1G07870, AT2G20921, AT1G64572, AT3G57420, AT5G27140, ABCI14, BPC1, AT3G55840, AT1G06630, AT1G52810, AT5G23970, AT2G36690, AT5G11720, G3Pp1, AT5G23610, GIP1, AT4G10650, AT1G36105, AT2G09800, LUP5, XCT, AT1G66553,
AT3G25210, AT5G65470, AT4G16550, AT5G37840, AT2G28790, AT1G22690, UBP15, MCM6, ArRABA1h, AT4G19800, SWEET13, AT5G35200, PPOX, BIP1, emb1027, AT5G58200, PSD3, AT5G57535, LCD1, FNR2, AT2G03740, MBR1, AT4G36770, AT4G15120, AT2G16630,
HB-7, AT5G46890, WRKY67, AT2G13590, SPDS3, AT4G17700, GATA11, GAI, CLO4, XIG, AT5G51110, AT3G59450, AT2G46780, AT1G10350, YUC8, AT3G05510, AT1G76620, AT1G72140, AT1G11930, AT2G35070, AT4G31360, AT1G63430, GPDHC1, SIM, CTF18,
AT4G36791, CCB4, ABCC14, AT3G15250, AT5G51160, AT4G13970, BSL1, SRC2, TED4, LHT7, XTH7, FAR4, AT3G19320, AT1G14345, PAA2, AT4G26390, AT1G73460, SFP1, OTP82, AT3G51870, AT2G46690, RTE1, AT5G48650, DCL4, SYTB,
AT1G68238, AT2G31440, AT5G44568, AT2G22795, RALFL6, AAE16, GL3, 3BETAHSD/D2, AT5G35688, XTH26, AT3G04903, AT2G22760, AT1G08210, AT4G09970, STY1, OLEO4, SUVH7, IMPA-6, AT3G47130, AT5G33075, TPR13, AT1G04280, RE2, BSK1, AT3G46430,
AT3G19400, AT3G29725, YUC9, AT2G02103, AT2G06460, AT5G16470, AT3G44640, AT1G11800, DGK4, AT3G56277, AT1G76480, ATK2, AT5G50150, AT2G25890, MYB19, AT1G23200, HMGB2, AT5G16960, IMPA-7, AT1G54280, ABCB21, AT3G60860, EIF2 ALPHA, NHD1, AT1G19310,
ACA4, AT5G20000, B70, ACS4, AT1G35430, CHX10, AT2G22905, AT1G60370, AT2G18770, PAL1, PP2A-4, LSH4, AT3G19970, AT5G44260, AT1G68280, AT3G14530, NIA1, AT5G24260, AT2G31335, AT4G29780, ADA2A, GPT1, RBL5, PAP13, AT4G24015,
AT5G28266, AT5G08760, AT1G07080, ERF4, WAT1, AT2G21840, AT3G58570, ATOZI1, AT5G45590, AGP6, DMR6, AT3G05685, RPS5, AT3G42360, MEE47, CNGC14, TGG1, AT2G01210, AT4G04440, AT3G05080, AT1G49690, CYP71A12, AT5G11600, AT2G46490, AT5G52580,
AT5G27730, AT4G35120, CYP77A6, LHB1B2, AT2G42140, AT2G22460, PP2C52, AT1G42600, AT1G49060, AT5G63380, LBD15, MUG8, AT2G16594, AT1G14040, PEN3, AT5G17600, Iqd4, AT2G31100, AT1G28600, AT1G34020, KIN11, PUM22, AT4G28300, AT3G21965, AT5G41950,
UBP2, AT2G06715, AT3G19480, NHD2, AT1G18310, AT5G26810, TUB4, AT1G66810, AT3G53940, AT4G06700, TO2, GATL6, AT4G30620, AT3G23840, AT4G17585, GALS2, AT5G67630, ERF12, AT2G28510, CYP38, AT3G59110, AT5G06700, MSH6, SUE4, AT5G55450,
RH36, AT3G01202, ERD15, TET9, SPPA, AT1G34200, NUDX26, AT5G50090, AT1G53440, AT3G46901, AT3G46070, OLEO1, AT5G55180, AT2G17064, GATL7, AT3G60238, AT2G40500, RUS6, AT1G23205, AT3G50050, AT5G10120, ADS4, AT2G39540, EXT4, AT1G36890,
AT4G29050, AT4G10060, ECT8, HOG1, AT3G60420, AT5G32600, SEC5B, AT5G22020, BNQ2, AT5G59830, AT4G20770, AT3G49270, AT5G53050, SYP21, HA2, AT1G28591, AT5G61040, KAN, AT5G40640, AT5G22620, AT2G37890, AT4G33870, AT4G14820, AT4G14930, AT1G51410,
EIF3K, MIF3, AT4G32050, AT3G58060, MPK3, AT2G36295, AT1G31450, AT3G12410, ACR8, ATS, AT1G44020, AT3G14280, 3BETAHSD/D1, AT3G18535, AT5G58530, AT1G34150, ABCC12, AT4G18690, EXPA8, CRK15, AT1G80700, VAD1, AT3G08570, AT1G07440, AT5G19340,
AT5G51010, AT5G35460, AT5G21970, AT1G76360, TRX z, AT1G69790, AT2G19910, AT4G10320, AT2G34350, AT3G46384, AT1G23220, AT5G01740, CAD6, GSA1, AT2G17000, ARF19, CRR21, AT3G20362, AT3G21540, ASL1, SWI3B, AT4G02340, NDL3, AT2G43870, AT1G68140,
AT5G49580, AT4G03305, AT1G65180, AT2G46890, DES1, AT1G64628, TCP15, CSY1, AT3G06125, AT5G11570, AT4G39020, AT1G60020, AT3G60965, UGT76C1, AT3G04830, AT1G36320, IMPA-2, AT2G47970, AT3G50160, AT4G21300, AT2G36355, GAS41, AGL33, SPL11, PEX5,
AT5G59210, AT5G14880, AT3G57880, AT2G47830, AT3G51940, AT2G31370, ACT2, AT2G26695, GALS1, AT3G12955, RKD3, GPAT2, AT3G42590, PPDK, AT5G17233, YUC11, SIAR1, SIR, EXPB1, AT1G08230, AT2G18735, AT5G05050, AT2G36360, HB26, AT1G63470,
AT1G63340, AT3G30416, CYP71B11, AT1G62950, AT2G14370, AT5G26620, RSY3, SOM, AT1G63040, ORG1, AT1G07450, LCR, LOG1, PTAC16, AT3G09405, ATSYTF, AT1G47880, AT3G01516, PDE312, AT5G08670, AT4G25550, AT1G36305, ACHT1, ASG4, AT4G22620,
AT1G48070, AT2G47560, AT1G11060, KNAT4, AT5G39895, HAM2, AT4G08101, AT4G37860, GRXS13, AT5G07810, ABCI12, AT1G43722, AT5G54067, AT4G19220, AT3G06220, AT3G49130, GATA4, AT2G23210, AT5G06520, RALFL31, ERF14, ASG7, SEC61 BETA, AT2G25690, CAO,
AT3G47830, BS1, AT2G19880, KMS1, ACS, MEF22, 2-Cys Prx B, cwINV4, ddf2, MET1, AT4G01897, AT1G60150, AT3G45490, AT4G13263, GPCR, AT2G41670, AT5G51180, MPPalpha, AT5G09270, AT2G32750, AT3G07270, AT5G07790, AT1G17270, AT1G66920, IPT3,
AT3G57780, AT4G07470, BGAL12, AT2G13860, AT5G32136, AT1G43723, AT1G56420, AT1G66930, MAKR2, AT3G01820, AT2G23910, AT4G24140, AT3G01660, AT1G72700, AT5G49430, NERD, LCV1, AT3G13403, AT5G26250, AT5G03900, AT1G78780, IBM1, AT3G54290, AT5G39090, AT5G58280,
AT5G09780, PMDH1, AT1G51000, KAT2, AT1G29180, BBD1, MCC1, ASY2, AT3G51670, LTP5, AT2G16990, AT2G01710, AT1G09480, SAG13, CYP79F1, AT2G31800, AT1G08315, AT1G15770, EMB3114, AT4G05616, AT2G26490, CESA5, AT5G13070, AT4G28770, CAL,
AT3G50610, SS3, UBC6, HCS1, AT1G05660, CLE11, AT2G11345, AT3G13210, AT3G09450, ADC2, AT1G05550, CENP-C, AT4G38870, EML4, INT4, AT5G26220, AT3G29032, AT1G09575, AT2G25312, AT5G15500, AT5G55780, AT2G34330, AT4G13680, AT1G30190, AT1G10330,
PUM4, MES18, RAPTOR1, AT3G13594, AT2G26470, AT3G52527, AT1G19210, AT1G79520, PUM11, AT5G28830, AT3G46760, AT4G33810, AT2G31620, AT5G65170, AT2G44290, AT4G21240, AT3G22072, AT4G31740, LpxA, AT3G50400, AT3G03020, GA3OX3, AT5G53750, AT5G11760, AT3G56060,
ZPR1, AT3G28925, MBD5, AT3G44820, AT5G61190, AT2G39590, AT2G44380, AT2G27830, AT3G61700, UGT71C3, AT3G61410, PCK2, OFP1, AT1G29680, AT1G48740, AT5G01030, AT5G03110, OPT9, PP2AA2, KCO3, AT2G26340, AT2G04570, AT1G19835, TT7, AT2G22400,
CCR3, AT4G37250, AT3G15115, AT3G15970, NAC057, MSRA5, AT2G27420, F8H, AT2G17160, AT5G51590, AT1G01910, AT5G29807, AT2G43420, AT1G60110, MLP31, RAX2, AT3G48510, CYP81F3, AT2G40400, AT5G18420, PRA1.B3, AT2G32710, AT1G19115, AT1G58037, AGO1,
BRG2, AT5G62750, AT1G63410, AT5G41750, SMT1, FRO5, AT5G37960, TBL27, AT4G34170, DREB2B, BAS, AT4G00124, AT3G25590, MYB47, AT3G58180, AT5G49760, AT5G15050, GIP2, CER1, BGLU14, HCD1, STI, MGT5, AT3G29635, AT5G24490,
AT5G42203, AT3G42600, EOL1, AT5G66817, AT5G13770, AT4G12340, AT1G35333, UBA2A, AT4G26670, LBD33, AT4G38020, MYB305, AT1G73620, AT2G45161, MBF1C, CRK39, WRI1, AT5G55855, AT5G33439, AT3G10200, AT3G51540, GolS1, ATKDSA2, AT1G25530, CLE6,
AT1G28080, AT2G30230, GRF9, RIC3, AT3G16180, Y14, MC3, AT1G71200, AT5G56420, AT5G04840, AT1G03540, RAD52-2, AT5G01260, CKX2, HSK, AT5G07030, AT1G64405, AHL22, AT3G49070, EMB2759, AT5G08565, AT3G21710, AT4G24973, AT5G57126, AT4G31960,
AT3G57580, PLAT3, NAC007, AT4G08395, AT5G55440, STS, AT5G06670, IAA18, AT2G45040, GSTU6, AT3G54500, AT3G63240, ACA2, AT3G46345, UNE11, NLA, AT1G78280, ADNT1, NAC012, AT2G31290, AT1G56400, NUP1, LEJ2, AT5G06270, AT1G77880,
AT5G53960, FUT5, AT1G21340, AT5G15040, AT2G33850, AT1G24733, HR4, PIRL8, VEL1, LBA1, AT2G07320, AT1G32120, AT5G42635, AT3G21910, AT5G14360, LBD13, AT1G17350, KCS19, AT5G63070, EMB2773, TUB7, AT3G09162, AT2G03080, ty2, AT2G15610,
AT2G03250, AT1G15800, AT4G23590, EDL2, BSL2, AT4G02940, GH9A3, PLP4, NHX1, AT1G49350, AT1G31690, OPT5, SOL1, AT4G26950, AMY2, AT5G28000, LPP4, AT1G79470, ATKRS-1, AT4G26190, AT4G19430, PSRP2, AT1G06100, AT4G33060, AT3G61320,
AT5G36960, AT5G62580, CYP81D3, AT4G02820, AT1G25422, AT1G16320, AT2G13690, TAO1, AT1G35625, AT3G13672, AT1G20405, AT3G24710, AT5G09720, AT3G27270, DEG12, AT4G29390, AT3G61960, AT2G42270, LBD41, AT2G31560, DRM3, PR4, AT4G19390, AT5G39240, AT4G33130,
ROXY1, AT2G22530, UCN, CDC45, AT5G17540, TTN5, AT2G46640, ILL6, MEE29, SHA, RDUF1, AT1G20640, AT1G12938, scpl40, AT1G30280, AT3G02890, AT3G22240, AT5G05900, AT5G10310, AT5G46820, AT2G14774, CYP76C3, KUP7, AT2G24400, LOG4,
AT4G36610, HIPP21, AT5G28090, AT2G32380, AT4G23470, MYB122, AT5G50060, AT5G45440, AT1G11125, KCO2, KU70, TRFL9, SRD2, AT5G57710, AT3G03290, APG7, EMB1895, AOX1B, AT5G36260, AT4G02300, AT4G26120, AT1G79390, MOD1, AT1G27060, WIP1,
AT3G45450, ESP, AT5G38290, PMR5, UGT85A3, LNG1, PMT5, ERF15, ATMRK1, AT4G28370, AT5G11940, BAG2, AT5G63960, AT1G43600, PNC2, A/N-InvD, GATL5, AT1G18700, AT5G05400, AT3G05170, AT5G35339, CYCP1;1, TBL32, AT5G39880, AT4G19970,
AT4G19720, AT4G10695, OZF1, LUL1, AT2G36550, AT3G07170, PFL, AT5G21222, AT1G32910, AT2G19400, AT5G38710, AT4G30150, AT5G41120, AT1G72790, MYB105, HAP8, AT1G05270, AT2G41830, AT5G40490, AT5G48050, AT3G52270, AT5G16890, AT4G14149, PRMT10, AT4G26400,
RLP57, PDE331, AT5G19257, AT5G61890, AT2G16730, AT3G11510, LIL3:1, GOS12, PUX5, AT2G43450, TET15, CAM1, PnsB1, AT5G38250, AT3G59890, AT5G23330, SBT1.3, AT5G02090, GLL22, PME31, AT1G28695, AT3G62050, AT4G17080, AT3G30867, AT1G77840,
UMAMIT40, AT3G20300, AT5G57410, ATHM3, AT1G20230, AT2G40260, AT4G16750, CYP710A2, OBP1, HMGS, MYB68, AT4G25160, AT3G30875, AT1G35760, DAD1, AT4G07947, AT2G19540, MYB74, AT3G55780, MRPL11, CDC6, CLE12, WRKY31, AT1G56345, ZFP5,
PEI1, RABG3E, AT5G43770, AT1G33380, AT3G29680, AT4G10815, STP14, AT4G07936, SWEET9, AT3G22250, sks12, AT4G12580, AT1G56120, AT1G78030, PDLP2, NCS1, AT4G27652, NUFIP, AT5G18730, SD1-13, SEC6, AT2G34010, AT4G16745, AT1G29850, AK-HSDH II,
KIPK, AT4G17280, AT4G14460, AT1G76120, SWEET8, WNK1, LCR50, TET14, RER1B, WNK10, AT3G54804, PAP22, ATSRL1, AT4G35240, BGLU24, AT3G32029, AT2G41000, AT3G07350, ACD32.1, AT5G02430, AT3G15700, AT1G61160, AT5G28495, AT1G29070, ASML2,
AT3G49190, COP13, PAI2, SUT4, AT2G12680, AT1G76020, AT4G15970, AT3G62820, SPT42, EXPA21, AT3G13335, AT5G45910, AT5G18740, AT3G09540, AT1G64380, AT1G66245, AT3G19780, AK-LYS1, AT1G78310, AT5G37490, AT5G09760, NTMC2T5.2, AT1G03200, PP2-B14, AT1G80120,
AT3G60730, AT2G07290, AT4G25433, AT2G29930, CYP97A3, AT4G18372, AT1G30920, AT5G40810, AT1G19000, RTFL4, HB25, EER4, AT5G61090, AT1G75170, AT3G43880, TCP24, TPR9, NUDT16, AOX1A, TRM14, AT5G56440, AT5G39000, AT1G30730, AT1G43785, AT4G39865,
AT4G19006, AT1G13130, AT1G55210, AT2G05470, AT3G21600, AT4G05150, AT3G13930, AT1G21490, AT3G32110, AT2G17930, MYB95, AT5G54045, AT3G16650, NTMC2T2.1, AT1G64385, COPT2, ALY2, AT3G61280, MLO11, AT1G49015, AT1G14260, AGO9, E12A11, AT1G76450, AT2G05720,
AT4G32360, AT1G55770, CHX11, AT5G27603, BCAT4, AT3G48745, AT1G70390, AT3G11825, ATG18G, AT5G66820, LSH9, CYP76C2, SOS4, PORA, AT1G36060, ARF1A1C, AT2G32520, ERF-1, AT5G65880, AT3G14840, KUOX1, COPT1, SK18, GASA1, AT5G35965,
AT3G62560, CYP81D1, PLS, AT5G40800, CLL2, AT2G41820, AT1G57830, AT1G01540, AT2G36670, AT1G54220, NET4B, CIPK8, AT3G52510, AT5G25300, CAX1, AT3G42186, AT1G75460, AT3G14240, AT1G30250, AT5G38340, AT1G11920, AFP1, AT4G16935, HAP2, scpl6,
AT3G10210, AT4G09450, TPP2, TPS02, AT1G19320, AT5G18661, ETR2, AT1G13810, AT1G29720, AT2G38820, CIP1, AT1G05577, AT2G44300, ACD6, MYB121, ADAP, AT4G39290, AT3G09505, HSF1, AT2G38240, ADS2, AT1G56130, AT1G34480, AT5G15640, AT1G25570,
SYN2, MAPKKK19, AT4G16670, ZFWD1, INDH, iqd15, TPR14, HA11, AT1G27090, MEB2, AT2G14835, AT5G34820, UBP12, AT3G08943, PP2-A2, CW14, AT1G61780, AT4G17910, LOX6, AT4G06595, ASAT1, AT1G51380, PSAL, AT5G09655, AT5G38550,
AT5G63370, ESR1, AT3G48860, AT2G19572, AT5G51410, AT5G04680, AT1G77932, AT4G12290, AT3G53190, AT4G33945, AT5G60553, AT2G45315, AT1G30016, PIN6, AT2G14700, WRKY70, AT1G48315, AT3G17350, AT2G07000, AT4G24710, CCR2, AT1G61065, AT5G64342, AT5G09300, RD20,
AT5G64640, PI, AT2G35615, AT4G35810, SLAH1, AT5G50120, AT2G33730, AT5G20310, ATCTH, TEL1, NAC3, AT1G47350, AT5G02230, AT2G03140, SD3, HTA11, AT5G40130, AT1G60590, AT5G13917, BAT5, AT4G21910, NHX8, PHT1;9, ARF8, AT3G48080,
AT2G01640, AT4G27590, AT1G10640, AT4G06553, AT2G28053, PLL5, CCD8, PIN5, HB40, AT2G12170, AT5G48110, WRKY11, AT1G07100, AT3G15240, AT4G10130, AT1G09170, AT3G30122, AT3G45620, AT2G13710, GH3.9, AT4G13572, REP, AT2G14010, TRM13, AT2G27850,
AT5G45210, NOI, AT1G26100, AT5G63087, TPD1, AT5G61560, HEMA2, ERF11, AT3G49310, PLP8, AUD1, ARIA, ENODL8, AT4G01280, AT1G24265, UVH6, AT3G22410, AT4G22485, AT1G79090, AT2G15670, MYB2, GGP1, AT3G56310, MTHFR1, AT1G15060,
SVL2, IDL2, AT1G16905, PPCK1, AT1G20310, AT5G26360, AT1G23690, AT1G76210, AT1G70720, AT1G17610, OFP12, AT4G13710, AT2G28680, CDPK19, AT1G20940, HR3, AT4G01865, RHS12, PHYD, AT4G15860, AT5G37610, SBT4.13, CPT, AT3G44605, BGLU47,
RABA5E, AT1G75800, GCN2, AT1G66510, AT5G23480, AT3G07090, AT5G24740, AT5G46680, BOR1, AT1G26761, MIR160a, AT4G04296, ZFP11, AT3G18150, AT3G13898, AT2G37700, AT1G56620, QS, IPT4, SECE1, AT1G67105, AT5G38230, DCL2, AT2G33640, APEM9,
EMB2762, AT3G50120, AT5G18260, AT5G29380, AT5G02970, AT5G01365, EXPA7, WRKY12, UBP21, ATL9, AT1G70985, WRKY10, P1R1, AT4G30975, IAA9, AT2G43795, AT1G75730, AT5G41550, CSLB04, AT5G32702, AT3G01590, AT1G77730, PP2-A3, AT3G45160, BGLU7,
AT3G10910, ABCB17, AT3G61810, UBC18, SHN1, RR12, AT5G40910, AT4G07790, TKI1, AT2G13420, ZFP8, AT5G41580, AT1G70780, EDA6, PG2, AT5G67290, AT4G22090, MTM2, RABA6a, AGO5, AT3G51110, ISA1, AT1G23660, AT1G20690, EXPA6,
AT5G55290, NAC019, AT3G26800, AT3G28640, AT5G19640, ABCB7, AT1G65850, ZCF125, RPN10, AT1G05675, ZIP2, AT1G33350, IQD16, AT5G65660, AT5G27920, AT3G52480, AL2, AT3G24530, AT4G03835, UMAMIT34, AT2G48030, MIR391, AT1G52660, CAM8, AT5G17700,
AT5G33436, NRT2.4, HA1, AT5G19440, AT1G32090, AT4G08460, AT1G15670, AT3G61490, AT1G67360, AT1G55260, PDLP1, MKK9, UNE1, AT3G22800, AT1G64065, YUC5, ATM2, AT4G31980, AT5G37970, SPHK2, BT5, CYP715A1, AT5G58020, AT2G28280, MES4,
PDF1.2b, AT4G40000, AT4G08540, AT3G59940, GLIP7, AT2G27580, AT5G59400, AT4G17010, AT5G51890, DAU1, AT2G36485, AT5G01870, AT3G62950, AT1G23710, AT3G49725, AT1G52347, AT5G18550, AVA-P1, AT3G41979, AT1G21475, AT3G05270, EXPB5, OSH1, ZIP6, AT5G38820,
MIR169h, AT5G03668, AT1G14500, AT4G16770, AT1G70550, AT1G06980, CUTA, MLP168, AT3G46220, BRU6, AT1G30340, CSLD1, DEG3, AT5G35205, POK2, AT1G77200, MRH1, AT3G24450, GIS, AT2G41890, AT3G56680, AT1G74330, AT5G48790, AT5G01542, AT2G41760,
PSAH2, AT2G07180, AT1G50470, AT2G48090, LOX1, CER7, AT4G18250, AT4G40050, AT1G34041, ETO1, AT5G48020, MIR827, AT1G22550, AT4G26620, AT4G18870, PSK5, WNK6, AT5G22545, NAC058, AT2G35490, AT4G25235, AT4G39700, MEE55, AT3G60960, LYM3,
AT1G68920, YAK1, DXPS3, AT3G60770, AT2G37435, AT1G65170, MYB26, AT1G14930, CLE27, AT5G10695, AT2G08986, AT5G19590, RAN-1, ACR3, AT2G18780, AT4G15475, AT5G22580, AT3G03150, AT3G55550, PUP4, AT3G52440, AT3G01310, BGAL5, AT2G16890, SUVH1,
AT2G32630, AT1G17410, AT3G33055, RGL3, GH9B11, GLY2, AT1G49090, ABCG18, AT5G44925, AT5G62350, UGT74E2, MIR160c, AT3G15890, AT3G12180, AT1G44820, OFP15, MSL5, AT1G28375, PDF1.4, AT2G36402, AT1G19396, ftsh7, AT1G05020, AT4G12432, AT3G42433,
AT1G21550, AT5G51250, AT1G71410, AT1G63770, EMB3103, XCP2, MIR168b, AT3G24518, HMG, AT5G59680, AT1G11730, AT5G41800, AT4G35987, EDA24, AT4G14920, AT1G32530, MYB51, SQP2, AT3G22540, IRX12, AT1G68390, MIR166a, AT1G21010, CBL7, AT3G10114,
GSH1, MIR162b, AT4G36820, AT5G25640, AT1G68552, AT5G22320, AT5G21005, AT5G12190, GPX1, AT4G16165, AT5G19130, YAB2, AT1G12423, WRKY48, AT1G64450, RR18, AT5G38850, AT2G09970, AT1G04990, RBP47B, AT2G36580, AT4G30540, AT1G09026, AT5G27220, AT1G68470,
MYB98, AT1G21680, VPS37-1, AT1G55690, ARG1, AT5G36930, MGL, AT4G13100, ULI3, AT3G51990, AT3G11420, AT5G28180, AT3G50420, AT1G28323, AT1G26380, CLC-C, AT5G45775, AT4G39040, AT5G46070, AT5G37485, AT1G77750, AT2G36540, AT4G29920, AT5G27860, AT2G32130,
AT2G28625, UGT84A1, AT2G26455, AT2G23148, EXO70C2, AT1G19260, HDG8, SD2-5, AT3G21610, GALS3, GLDH, NCED3, NPR1, AT4G04692, RALFL8, AT5G59760, ACS11, ABCG22, AT5G46000, AT4G35985, LOX2, FLP, AT3G12440, AT3G45910, AT3G04040,
AT2G21510, PLL4, AT4G18422, AT5G03460, AT1G09520, AT2G17590, AT3G29636, BGLU18, AT5G28662, AT5G16550, FKBP15-1, AT3G23420, CRK32, AT2G33010, AT4G30170, AT1G29360, AT2G14520, APT2, HSFA6B, AT3G51980, AT5G41420, CYP705A13, AT5G23490, RBL, AT4G39280,
AT1G18960, HB4, AT2G21340, AT4G16500, EIP9, GRF2, RALFL34, ANK1, AT1G56710, AT3G06970, AT1G30710, SWEETIE, AT1G69610, AT3G48980, AT5G60260, AT2G20210, LTI78, iqd32, NADK3, AT4G12275, BT4, AT2G17760, AT2G44390, AT5G66500, GDH1,
AT5G53260, AT2G24310, AT3G07820, UNE9, AT2G31390, CPSF160, WRKY72, ZFP1, HB28, AT1G49520, AT1G13145, AT3G04560, AT2G47280, AT3G28200, AT1G05136, AT1G23440, BAG4, AIG1, CAX4, EM1, ABCC4, AT4G26210, NAGK, AT2G37150, E1 ALPHA,
AT3G53965, AT2G45840, BSK3, AT5G01610, AT2G44430, AGL44, AT1G05805, AT3G53960, AT4G39380, AT5G51520, RAV2, AT3G63380, TCP5, SUVH3, AT5G01200, AT2G05510, AT2G24510, AT3G23680, AT4G23540, SULTR4;2, AT5G57700, AT3G29410, AT3G30520, PIP5K9, AT3G04190,
AT5G38314, AT3G16510, AT4G22630, AT3G15800, AT5G49900, NAC020, AT4G39360, GH3.3, AT1G26190, AT1G76050, AT5G52390, AT3G57770, AT5G22860, XIH, PID, AT4G10070, ZAT7, ABCE1, AT3G24510, AT3G19200, UMAMIT19, CKA3, AT3G46310, AT2G05970, AT1G19380,
AT5G61340, AT2G33780, CSDP1, AT5G47510, ATSBT5.2, HSFA7A, TPR2, AT2G04740, BAM3, SRO3, CHX15, ABCB22, GH3.1, CYP706A2, CNX1, ADK1, AT3G32904, AT4G15390, AT3G23633, STP2, GH9A4, AT4G02740, AT1G60060, GLT1, CRTISO,
CLPP6, GATA29, AT4G10930, AT1G12660, LAC2, CSLC6, AT3G47630, AT3G61545, LHY, UGT71C5, PnsB2, CYCP4;1, QKY, AT2G13230, TLP-3, SCL8, AT4G03380, AT3G19120, MAM1, SHT, AT3G55070, AT5G54300, ACDO1, AT4G12190, AT3G44784,
AT1G80630, AT1G53290, CRK33, AT5G13210, AGL42, SYP72, HHP4, SWEET14, AT3G46850, AT3G24750, AT3G26922, PNC1, AT2G01275, ARP7, AT1G12020, AT2G44510, GH9B17, AT3G44610, AT3G13990, NAC100, TIR1, TPC1, CYP77B1, RP1, CID4,
AT3G21940, AT4G19580, BAM1, AT3G22970, UBP26, AT5G55770, AT2G16940, CNGC8, AT1G77810, AT1G02110, BGLU27, MUG7, AT3G02650, AKN2, AT1G57610, AT3G58090, AT3G13340, AT4G15056, ETC1, hemb2, AT1G19480, AT1G21940, MLO13, AT5G09711, AT3G44370,
GATA9, AT5G03837, AT4G11175, AT5G01700, GH9B13, BXL2, AT3G15810, RAP2.7, EXT3, AT2G44210, AT2G33350, ACBP1, AT1G60160, AT2G47630, OMR1, PEX14, IAA7, AT1G50380, AT4G03823, NIC2, AT1G78820, ANAC026, EBS5, AT2G15760, AT3G24190,
DRP3A, AT1G35535, EXL7, ERD3, TRM15, AT1G47946, CRF4, AT4G15270, AT2G38580, AT3G18670, AT3G27330, AT1G66310, AT1G01930, AT5G03880, mtHsc70-1, UBQ3, GSTU3, AT4G28815, AT3G01705, AT1G55660, SPL9, AT5G40460, AT1G48980, AT2G44030, AT1G05894,
AT4G37483, AT2G34357, AT5G52980, NAC105, PAP3, PHYB, AMY1, AT1G13230, AT3G42710, ACS8, AT4G25400, H2AXA, AT3G54100, AT1G80831, RAD50, AT5G05720, CPSRP54, AT2G24960

Transcription factor: NIG1 (AT5G46830)
